Organism: Homo sapiens
Source: miEAA, GO Annotations indirect mature

microRNAs (243):
hsa-miR-373-5p, hsa-miR-513c-3p, hsa-miR-1298-5p, hsa-miR-6860, hsa-miR-507, hsa-miR-1277-5p, hsa-miR-4313, hsa-miR-5197-5p, hsa-miR-583, hsa-miR-4642, hsa-miR-580-3p, hsa-miR-6868-3p, hsa-miR-505-3p, hsa-miR-3187-5p, hsa-miR-6883-5p, hsa-miR-1285-3p, hsa-miR-301b-3p, hsa-miR-6835-3p, hsa-miR-141-5p, hsa-miR-568, hsa-miR-3927-3p, hsa-miR-593-3p, hsa-miR-4283, hsa-miR-769-3p, hsa-miR-6879-3p,
hsa-miR-615-3p, hsa-miR-3613-3p, hsa-miR-3180-5p, hsa-miR-450b-5p, hsa-miR-421, hsa-miR-4762-5p, hsa-miR-383-3p, hsa-miR-92a-3p, hsa-miR-6768-3p, hsa-miR-564, hsa-miR-3184-5p, hsa-miR-6831-5p, hsa-miR-6832-3p, hsa-miR-4698, hsa-miR-6817-3p, hsa-miR-1301-5p, hsa-miR-29a-3p, hsa-miR-5739, hsa-miR-3667-3p, hsa-miR-8063, hsa-miR-423-5p, hsa-miR-766-3p, hsa-miR-30c-5p, hsa-miR-3690, hsa-miR-3666,
hsa-miR-488-5p, hsa-miR-142-3p, hsa-miR-4418, hsa-miR-621, hsa-miR-519d-3p, hsa-miR-34a-5p, hsa-miR-603, hsa-miR-6889-3p, hsa-miR-4717-5p, hsa-miR-193a-3p, hsa-miR-429, hsa-miR-526b-3p, hsa-miR-211-5p, hsa-miR-4284, hsa-miR-6873-3p, hsa-miR-24-3p, hsa-miR-155-5p, hsa-miR-1281, hsa-miR-6083, hsa-miR-7977, hsa-miR-6864-3p, hsa-miR-618, hsa-miR-8055, hsa-miR-4637, hsa-miR-3146,
hsa-miR-2115-5p, hsa-miR-6825-5p, hsa-miR-500a-3p, hsa-miR-149-3p, hsa-miR-1343-3p, hsa-miR-130a-3p, hsa-miR-519b-3p, hsa-miR-509-3-5p, hsa-miR-20b-5p, hsa-miR-6734-3p, hsa-miR-18a-3p, hsa-miR-3117-3p, hsa-miR-1-5p, hsa-miR-6743-5p, hsa-miR-106b-5p, hsa-miR-4728-5p, hsa-miR-3169, hsa-miR-6858-3p, hsa-miR-6785-5p, hsa-miR-509-5p, hsa-miR-3672, hsa-miR-501-5p, hsa-miR-215-3p, hsa-miR-8485, hsa-miR-891b,
hsa-miR-548h-3p, hsa-miR-4295, hsa-miR-767-5p, hsa-miR-5006-3p, hsa-let-7c-5p, hsa-miR-5195-3p, hsa-miR-3685, hsa-miR-29c-3p, hsa-miR-6890-3p, hsa-miR-452-5p, hsa-miR-299-5p, hsa-miR-449a, hsa-miR-3935, hsa-miR-6784-5p, hsa-miR-4265, hsa-miR-651-5p, hsa-miR-8083, hsa-miR-4294, hsa-miR-4688, hsa-miR-93-5p, hsa-miR-612, hsa-miR-324-5p, hsa-miR-26a-1-3p, hsa-miR-4755-5p, hsa-miR-4458,
hsa-miR-423-3p, hsa-miR-4539, hsa-miR-5011-5p, hsa-miR-192-5p, hsa-miR-5008-3p, hsa-miR-5189-5p, hsa-miR-190a-3p, hsa-miR-539-5p, hsa-miR-513a-3p, hsa-miR-130b-3p, hsa-miR-128-3p, hsa-miR-1304-3p, hsa-miR-4708-5p, hsa-miR-155-3p, hsa-miR-3919, hsa-miR-500b-3p, hsa-miR-3190-5p, hsa-miR-6807-3p, hsa-miR-519a-3p, hsa-miR-93-3p, hsa-miR-486-3p, hsa-miR-320c, hsa-miR-616-5p, hsa-miR-584-5p, hsa-miR-6783-3p,
hsa-miR-7157-3p, hsa-miR-4793-3p, hsa-let-7b-5p, hsa-miR-204-5p, hsa-let-7d-5p, hsa-miR-2276-3p, hsa-miR-744-5p, hsa-miR-4508, hsa-miR-193b-3p, hsa-miR-5193, hsa-miR-145-5p, hsa-miR-623, hsa-miR-548ay-3p, hsa-miR-3680-3p, hsa-miR-4485-5p, hsa-miR-4712-3p, hsa-miR-30b-5p, hsa-miR-3140-3p, hsa-miR-221-3p, hsa-miR-656-3p, hsa-miR-30d-5p, hsa-miR-371b-5p, hsa-miR-335-5p, hsa-miR-892b, hsa-miR-30e-5p,
hsa-miR-4753-5p, hsa-miR-4422, hsa-miR-4685-5p, hsa-miR-320a-3p, hsa-miR-484, hsa-miR-3938, hsa-miR-671-5p, hsa-miR-548z, hsa-miR-4275, hsa-miR-4755-3p, hsa-miR-215-5p, hsa-miR-5003-3p, hsa-miR-200b-3p, hsa-let-7a-5p, hsa-miR-32-3p, hsa-miR-20a-5p, hsa-miR-548bb-3p, hsa-miR-1305, hsa-miR-342-3p, hsa-miR-548ac, hsa-miR-554, hsa-miR-6737-3p, hsa-miR-4435, hsa-miR-30a-5p, hsa-miR-7159-5p,
hsa-miR-4724-5p, hsa-miR-4254, hsa-miR-17-5p, hsa-miR-34c-3p, hsa-miR-6778-3p, hsa-miR-106a-5p, hsa-miR-758-5p, hsa-miR-5091, hsa-miR-384, hsa-miR-197-3p, hsa-miR-557, hsa-miR-129-5p, hsa-miR-23a-3p, hsa-miR-301a-3p, hsa-miR-218-5p, hsa-let-7f-5p, hsa-miR-29b-3p, hsa-let-7e-5p, hsa-miR-454-3p, hsa-miR-519c-3p, hsa-miR-4786-3p, hsa-miR-125b-5p, hsa-miR-217-5p, hsa-miR-7110-3p, hsa-miR-485-3p,
hsa-miR-539-3p, hsa-let-7i-5p, hsa-miR-8064, hsa-miR-3606-3p, hsa-miR-6837-5p, hsa-miR-6773-3p, hsa-miR-6502-5p, hsa-miR-4500, hsa-miR-3926, hsa-miR-218-2-3p, hsa-miR-4759, hsa-let-7g-5p, hsa-miR-548d-3p, hsa-miR-548at-3p, hsa-miR-200c-3p, hsa-miR-148b-3p, hsa-miR-98-5p, hsa-miR-7113-5p

microRNA set: armadillo repeat domain binding (GO:0070016)
